# detection of temperature stimulus involved in sensory perception of pain

Organism: Canis lupus familiaris
Source: Gene Ontology annotations
Aspect: biological process
Evidence codes: IEA electronic annotation

The series of events involved in the perception of pain in which a temperature stimulus is received and converted into a molecular signal.

Genes annotated directly: involved in, IEA (7):
- SCN9A (sodium voltage-gated channel alpha subunit 9)
- SCRN3 (secernin 3)
- TRPV1 (transient receptor potential cation channel subfamily V member 1)
- SCN10A (sodium voltage-gated channel alpha subunit 10)
- SCN11A (sodium voltage-gated channel alpha subunit 11)
- EPHB1 (EPH receptor B1)
- MMP24 (matrix metallopeptidase 24)

Identifier: GO:0050965
Synonyms: perception of pain, detection of temperature stimulus; perception of pain, sensory detection of temperature stimulus; perception of pain, sensory transduction of temperature stimulus; sensory detection of temperature stimulus during perception of pain; sensory detection of thermal stimulus during sensory perception of pain; sensory perception of pain, sensory detection of thermal stimulus
Parent terms: is a detection of temperature stimulus involved in sensory perception; part of sensory perception of pain
